FOXC1 (forkhead box C1)
Homo sapiens, LncTarD

Positively regulated targets (1):
- HOTAIR (HOX transcript antisense RNA): Hepatocellular carcinoma, transcriptional regulation, oncogenic role(+); PMID 27895772

Negatively regulated targets (1):
- HOTTIP (HOXA distal transcript antisense RNA): Osteosarcoma, cell proliferation(+);cell migration(+);cell invasion(+);cell viability(+); PMID 32634265
